Phenotype: decreased tumor incidence following infection
Species: Mus musculus
Database: Mouse Genome Informatics, Mammalian Phenotype annotations of single-gene genotypes
Description: less than the expected number of neoplasms in a specific population after infection with a pathogen in a given time period, usually of a specific type
Identifier: MP:0012564
Synonyms: decreased tumour incidence following infection; reduced tumor incidence following infection; reduced tumour incidence following infection
Parent terms: is a decreased incidence of induced tumors

Genes whose perturbation gives this phenotype (3):
- Serpinb9b (serine (or cysteine) peptidase inhibitor, clade B, member 9b): Serpinb9b<em#Tvg>/Serpinb9b<em#Tvg> PMID:36103821
- Rnf128 (ring finger protein 128): Rnf128<em1Tvg>/Rnf128<em1Tvg> PMID:36103821
- Ripk2 (receptor (TNFRSF)-interacting serine-threonine kinase 2): Ripk2<tm1Flv>/Ripk2<tm1Flv> PMID:36103821
